Organism: Homo sapiens
Source: Enrichr library ClinVar 2025
Set type: genes associated with a disease
Resource: https://www.ncbi.nlm.nih.gov/clinvar/

Genes (10):
CCDC39, CCDC40, CFTR, DNAAF1, DNAAF19, DNAH11, DNAH5, DNAI2, OFD1, RSPH4A

Set: RESPIRATORY CILIOPATHIES INCLUDING NON-CF BRONCHIECTASIS
